phosphoenolpyruvate carboxykinase (GTP) activity
Bos taurus, Gene Ontology annotations

Catalysis of the reaction: GTP + oxaloacetate = GDP + phosphoenolpyruvate + CO2.

Identifier: GO:0004613
Synonyms: phosphoenolpyruvate carboxylase (GTP)
Parent terms: is a phosphoenolpyruvate carboxykinase activity
Aspect: molecular function
Evidence codes: IBA biological aspect of ancestor; IEA electronic annotation; ISS sequence or structural similarity

Genes annotated directly (2):
- PCK1 (phosphoenolpyruvate carboxykinase 1): enables, IEA; ISS; IBA
- PCK2 (phosphoenolpyruvate carboxykinase 2, mitochondrial): enables, IEA; IBA
